Organism: Homo sapiens
Source: miEAA, miRPathDB GO Biological process mature

microRNAs (1):
hsa-miR-29b-3p

microRNA set: uterine wall breakdown
